Organism: Homo sapiens
Source: ChEA3 tissue library, fibroblast
Content: genes co-expressed with the factor in samples of this tissue

Co-expressed genes (300):
KNOP1P5 MYO5BP2 PRR20C CCDC187 MGAT2P2 TSPY3 RP11-1360M22.2 RP11-810K23.6 RP11-294C11.1 FAM90A24 GOLGA8CP HM190170.1 RNASE9 DSCR4 OR4A43P CEACAM18 SALL4P2 LCN6 OR5M8 MROH2A RP11-554D14.1 OR4K1 RP4-555N2.4 IGHV1OR15-3 AC012075.1
RP11-813N20.2 OR4V1P ANKRD26P2 FAM90A14 FAM90A5 OR4G1P RP11-81M19.1 RP11-646J21.7 RP1-272E8.2 CLDN17 POM121L8P OR2M5 CH507-236L23.4 REXO1L12P CLDN25 ANHX NKX6-3 CYP11B2 OR11H4 RP11-59E19.3 AGGF1P4 RP11-810K23.10 AC016908.1 AC092646.1 TARS2P1
RP11-91K8.4 RP11-402P6.15 CXCR2P1 USP17L18 KRTAP10-5 CRYAA EIF2AP4 C7orf33 OR4A18P RP13-977E11.1 MAGEA7P CTD-2343P13.1 UGT2B25P OR4A46P GLYATL3 RP11-638L3.2 PRSS58 RP3-492P14.2 OR52E6 OR4C9P FNDC3CP BECN1P2 OR10T2 CT45A2 AC007115.3
OR1X5P CCDC166 ZNF285CP IL22RA2 IFNWP18 OR4C14P OR13C8 CTD-2564P9.3 IGHV3-57 AC016907.2 RP11-61D1.3 RP11-983G14.5 IGKV1-37 IGHEP1 TSPY10 OR6C74 AC062016.3 RP11-589F4.2 MS4A8 OR5L2 VN1R96P VN1R9P MTCYBP20 RP11-983G14.2 RP11-127H13.1
LRIT2 RAC1P8 MTND2P11 TRIM43CP AC079776.6 RP11-60C6.3 AC006022.4 PPP1R26P4 MAGEB16 OR7E8P AP001425.14 IGHV3-42 RP11-500M10.1 WBP1LP1 RP11-775A1.2 RP11-266I3.9 KRTAP12-2 FAM90A6P RP11-126O22.4 GTF2IP3 CBLN4 KRTAP4-6 SPATA31D2P CSHL1 OR7E25P
DUX4L20 DUX4L22 DUX4L23 DUX4L24 OR4D11 OR6B2 DUX4L25 SSU72L2 GCSHP1 RP11-90K18.1 GUCA2B RP11-368M16.10 GSTA7P AC079355.1 SLITRK2 OR4D7P RP11-321E2.8 OR9A1P CICP18 PTCD2P2 OR1G1 VN1R5 RP11-382F24.1 LRIT1 TRIM49D2
GHC-602D8.2 TNP2 RP11-659P15.2 MTND4P34 TGM7 SLC38A8 CTC-344H19.6 EXOGP1 RP11-68L18.2 STATH OR2M4 NXNP1 APOBEC1 OR9L1P THAP12P5 FAM47B SCGB1D1 RESP18 PGBP SPPL2C RP11-536C10.20 WNT1 RP11-314A15.2 NIPA2P1 OR52M2P
UGT2A3 DUX4L16 SLC22A24 AC069513.1 GPR6 TCP10L3 NMNAT1P2 PVALEF DUX4L35 FGF3 SLC22A8 AC073135.8 CICP6 CCDC63 SLC9B1P2 RP13-266I11.1 MAGEA11 UGT2B26P EIF4BP4 AC103564.6 RP11-342M3.2 RP11-404F10.6 SFTPA1 TRGC1 OR2Y1
BSNDP4 SIGLEC28P KRT37 FOXD4L4 NBPF4 AC098826.5 TRPC7 GOLGA6B CENPUP1 MRGPRX4 LIPF ZDHHC20P4 PPP1R14BP5 CLEC19A TUBA3GP AGGF1P5 SERPINA4 GGT3P PHB1P17 SPEM2 KRABD5P1 TRGV10 CTD-2557P19.4 ZNF209P TACC1P1
CH507-210P18.3 NLRP13 FAM90A27P OSBPL9P4 ZNF971P KCNK4 RP11-216M21.4 OR10AD1 SLC17A3 REG1B TAS2R62P RP11-603B13.1 SLC2A3P2 RP11-119H12.3 OR7E121P RP4-614C10.3 MTND5P27 TRIML1 RP11-335L23.2 ACTRT1 AC111200.7 MYO1A RP11-399D15.1 GAS2L1P2 RP4-738P15.4
RP11-203F10.1 TUBA3C CCNB2P1 REXO1L5P RP1-300I2.2 DRD5P2 CALCA ZNF705EP CEACAMP3 PRR20A PRR20B PRR20D PRR20E RP11-536P16.5 RP11-496I2.7 CTC-235G5.2 MTCYBP29 B4GALNT2P1 OR5H7P UBTFL5 HLFP1 RP11-56P9.4 TAS2R16 FTLP18 RP11-643A5.1
RP13-359K18.1 RP11-463J7.1 NENFP3 RP11-774G5.1 IGHV1OR15-9 RP11-265D19.8 MTND5P34 RP11-758H6.1 MTCYBP8 RIOK3P1 AF003529.2 RP11-107P7.2 SAPCD2P4 OR5AQ1P TRAV21 RP11-550A9.1 RP11-123G9.1 RP11-521C20.1 CLPTM1LP1 VN1R35P RP11-232D9.2 IGHV3OR16-16 OR4C11 TUBBP11 RP11-323K10.1

Transcription factor: ZNF831 (zinc finger protein 831)
